Genes that correlate with MYC in LGG TCGA
Homo sapiens, Enrichr library Enrichr Users Contributed Lists 2020

Set type: gene lists contributed by users
Resource: https://maayanlab.cloud/Enrichr

Genes (297):
TFAP4, PABPC3, PRMT5, CMYA5, BCAP29, POLR3D, RALB, PPCS, FAM50B, ABCF1, KLHL26, TTC1, HDHD3, EID3, TAF5L, KDM6B, CHD4, GNL3, TSTD1, NTAN1, PRR3, MAP1LC3A, OLIG2, PDCD11, BEND7,
BCAN, CRAMP1, ABCA5, ALDH18A1, HMX1, TCF12, RPL8, SHD, PELI1, GPR173, EEF1A1, RAB34, CHD8, ARL9, POLDIP3, GAS5, SLC39A12, CDADC1, RPSA2, SHROOM3, KIF9, DSCAM, DVL2, SARM1, RYR3,
ZBTB12, SARDH, RPS29, EBF4, BTF3, RPLP0P6, SULT1A1, SULT1A3, PABPC1, EIF3L, EPDR1, MTSS1, ZNF286B, DLL3, TWNK, MORC2, EEF2, LHFPL3, RPL7A, ECHDC2, RPL4, CCDC8, TPTEP2-CSNK1E, CHD7, RCOR2,
FBXO17, MKRN3, PNMT, CLYBL, SINHCAF, FGGY, RIOK1, LRRC61, RPL19, CADPS2, PLS3, GTPBP4, TFAM, NONO, EFHC2, NOVA1, PATZ1, ZNF239, CSNK1E, RBKS, RPS15A, ZSCAN2, SUPT16H, ZNF22, APOO,
LGR6, CTF1, RACK1, BMP2, TOM1L1, CYB561, LRRC43, FAHD2A, SOX6, SETD5, GSAP, MOXD1, DNAH9, SOX4, RSL1D1, PCDH15, PPRC1, SEC24C, ANGPTL2, KDM4B, IMPDH2, ATAT1, ACACB, JHY, APEX1,
RPSA, EEF1B2, FERMT1, RPL17, SKIDA1, HNRNPA1, BDH1, DDIT4L, SULF2, PCGF2, PYCR1, FUNDC1, RPL3, EIF4A1, FCHSD2, RAB36, CTCF, BCL7A, MBTD1, HOPX, RBM4, KDM5B, ZBTB5, BMP4, PDLIM4,
FBH1, NHSL3, UGDH, LGI1, ZC2HC1C, S100A13, MTPAP, DLL1, RAF1, SHFL, NKAIN1, KLRC4, RPLP0, C1QL1, MIDN, NME5, PM20D2, JMJD1C, RBP1, RILP, RNF14, ADAMTS20, GEMIN4, LIMA1, HYKK,
PHLDA1, HNRNPA1L3, OPLAH, NOB1, MTA1, CALM2, SF1, RPL39L, DYNLT3, ACAA2, ZNF250, TEX10, AK7, CPQ, SIAH1, RPL18A, SULT1A2, CTTNBP2, MEX3A, ARL1, FXYD1, GMPR, EIF3H, FAM110B, TASOR2,
HPS1, PHC1, ALDH1B1, TTLL12, TTC12, MEGF10, UGP2, TRIM27, HNRNPA0, AQP5, BAZ1A, FGD1, SMARCC1, ASB13, PDGFRL, MEX3B, DSCAML1, LGALS1, RPL7, ACVR2B, RGN, EFS, MSS51, EEF1G, DHX38,
HNRNPA1L2, CDV3, CCDC190, CCT3, CEP112, KLRC1, FAHD2B, CBLN3, SHLD2, PUS3, NLGN2, CDC123, TRMT5, EIF3D, BANK1, HSPA14, MORN3, RPS23, SULT1A4, DEDD2, POLR2F, RSPH14, COQ10B, SLCO5A1, TMCC1,
RPS3, EEF1A1P5, DLG5, JRK, SMC3, GDNF, RPL6, DNAJC19, EFNA2, BYSL, HORMAD2, BRD3, SSRP1, MARCKS, AMOTL2, CCNJ, EIF3E, SUV39H2, SOX8, RPL30, ZNF286A, EIF4B, PLAAT5, TLE3, CFAP184,
ATP6AP2, TCF3, MAML2, LGI4, RARRES2, BCAR1, PLA2G5, OLIG1, GGACT, ZMYND12, ZEB1, DPYSL4, FHDC1, RAB3D, CYB5R1, PHB2, XKR8, ABL1, AFAP1, OCIAD2, OTOS, ACSS3
